Organism: Drosophila melanogaster
Source: Alliance of Genome Resources disease annotations
Evidence codes: IEA electronic annotation

Associated genes (1):
- Cdc14 (Cell division cycle 14): implicated via orthology, IEA based on CDC14 (Sce), CDC14A (Hsa), Cdc14a (Mmu)

Disease: autosomal recessive nonsyndromic deafness 32
An autosomal recessive nonsyndromic deafness that is characterized by prelingual onset with severe to profound, stable hearing loss and male infertility in some affected men that has material basis in mutation in the CDC14A gene on chromosome 1p21.2.
Identifier: DOID:0110491
Synonyms: autosomal recessive deafness 105; autosomal recessive deafness 32; autosomal recessive deafness 32, with or without immotile sperm; autosomal recessive nonsyndromic deafness 105; AUTOSOMAL RECESSIVE NONSYNDROMIC HEARING LOSS 32; CDC14A-RELATED CONDITION
Parent terms: is a autosomal recessive nonsyndromic deafness
